Organism: Bos taurus
Source: Gene Ontology annotations
Aspect: molecular function
Evidence codes: IBA biological aspect of ancestor; ISS sequence or structural similarity

Genes annotated directly (1):
- TGDS: enables, IBA

Shown not to apply (1):
- TGDS : enables, ISS

GO term: dTDP-glucose 4,6-dehydratase activity
Catalysis of the reaction: dTDP-glucose = dTDP-4-dehydro-6-deoxy-alpha-D-glucose + H2O.
Identifier: GO:0008460
Parent terms: is a hydro-lyase activity
